# Columnar Cell Hyperplasia of the Breast

Organism: Homo sapiens
Source: DisGeNET, all sources
Class: Neoplastic Process

Score 0.1 to 0.3 (1):
RET

Score below 0.1, mostly text-mined (37):
CALCA, MT1A, NTRK1, IGSF1, MAPK1, TSHB, BCL2, BDNF, CENPA, CRK, MAPK14, EPHB2, F9, TNC, MAPK8, TAS2R38, PTCH1, SDHD, TRHR, AIMP2, CCDC6, PTTG1, GLP2R, GRAP2, TENM1,
AHSA1, RNF19A, POLDIP2, CALML6, MIR127, MIR154, MIR183, MIR21, MIR224, MIR323A, MIR370, MIR375

UMLS: C1707446
